hypochondroplasia
Homo sapiens, Harmonizome dataset DISEASES Text-mining Gene-Disease Association Evidence Scores

An osteochondrodysplasia that has_material_basis_in mutation in the FGFR3 gene which affects ossification of cartilage and results_in short limb dwarfism. (Human Disease Ontology, DOID_0080041)

Set type: disease
Association: gene-disease associations from automated text-mining of biomedical literature
Measurement: association by text-mining

Genes (28):
- FGFR3 (fibroblast growth factor receptor 3)
- FGFR2 (fibroblast growth factor receptor 2)
- TK1 (thymidine kinase 1)
- SHOX (SHOX homeobox)
- FGF3 (fibroblast growth factor 3)
- RASIP1 (Ras interacting protein 1)
- ATF2 (activating transcription factor 2)
- FGF13 (fibroblast growth factor 13)
- COMP (cartilage oligomeric matrix protein)
- STAT1 (signal transducer and activator of transcription 1)
- FGF17 (fibroblast growth factor 17)
- FGFR1 (fibroblast growth factor receptor 1)
- FGF1 (fibroblast growth factor 1)
- ARID1B (AT-rich interaction domain 1B)
- COL10A1 (collagen type X alpha 1 chain)
- COL2A1 (collagen type II alpha 1 chain)
- SLC26A2 (solute carrier family 26 member 2)
- PTH1R (parathyroid hormone 1 receptor)
- STAT5B (signal transducer and activator of transcription 5B)
- NPPC (natriuretic peptide C)
- STAT5A (signal transducer and activator of transcription 5A)
- FGF4 (fibroblast growth factor 4)
- CREB1 (cAMP responsive element binding protein 1)
- IGF1 (insulin like growth factor 1)
- TRIM37 (tripartite motif containing 37)
- PPT1 (palmitoyl-protein thioesterase 1)
- FOXM1 (forkhead box M1)
- JAK1 (Janus kinase 1)
